Gene set: Aurothioglucose
Species: Homo sapiens
Database: Harmonizome dataset CTD Gene-Chemical Interactions
Link: http://ctdbase.org/detail.go?type=chem&acc=D006051
Set type: chemical
Association: gene-chemical associations by manual literature curation
Measurement: association by literature curation

Genes (12):
- ADIPOR1 (adiponectin receptor 1)
- ADIPOR2 (adiponectin receptor 2)
- AS3MT (arsenite methyltransferase)
- CHUK (component of inhibitor of nuclear factor kappa B kinase complex)
- FAS (Fas cell surface death receptor)
- GSTP1 (glutathione S-transferase pi 1)
- IL1B (interleukin 1 beta)
- PPARG (peroxisome proliferator activated receptor gamma)
- TGFB1 (transforming growth factor beta 1)
- TIMP1 (TIMP metallopeptidase inhibitor 1)
- TXNRD1 (thioredoxin reductase 1)
- TXNRD2 (thioredoxin reductase 2)
